Disease: leukoencephalopathy with vanishing white matter
Species: Homo sapiens
Database: Rat Genome Database disease ontology annotations
Description: A leukodystrophy characterized by variable neurologic features resulting from deficiency in astrocyte maturation, including progressive cerebellar ataxia, spasticity, and cognitive impairment associated with white matter lesions on brain imaging with onset from early infancy to adulthood.
Identifier: DOID:0060868
Synonyms: CACH; CACH/VWM; childhood ataxia with central nervous system hypomyelination; childhood ataxia with central nervous system hypomyelinization; VANISHING WHITE MATTER DISEASE; vanishing white matter leukodystrophy
Parent terms: is a autosomal recessive disease; is a leukodystrophy; is a ovarian disease; is a Leukoencephalopathies
Child terms with annotated genes: leukoencephalopathy with vanishing white matter 5 (4); leukoencephalopathy with vanishing white matter 4 (1); leukoencephalopathy with vanishing white matter 3 (1); leukoencephalopathy with vanishing white matter 2 (1); leukoencephalopathy with vanishing white matter 1 (7)
Evidence codes: EXP inferred from experiment; IAGP association of genotype and phenotype; ISS sequence or structural similarity

Genes annotated directly (5):
- EIF2B1 (eukaryotic translation initiation factor 2B subunit alpha): EXP from CTD; IAGP from ClinVar PMID:25741868
- EIF2B2 (eukaryotic translation initiation factor 2B subunit beta): EXP from CTD PMID:12707859; IAGP from ClinVar PMID:11704758; IAGP PMID:11704758; 2 more
- EIF2B3 (eukaryotic translation initiation factor 2B subunit gamma): IAGP from ClinVar PMID:11835386; IAGP from ClinVar PMID:16807905; IAGP from ClinVar PMID:22312164; 2 more
- EIF2B4 (eukaryotic translation initiation factor 2B subunit delta): EXP from CTD PMID:12707859; IAGP from ClinVar PMID:15054402; IAGP from ClinVar PMID:25741868; 1 more
- EIF2B5 (eukaryotic translation initiation factor 2B subunit epsilon): EXP from CTD PMID:12707859; IAGP from ClinVar; IAGP from ClinVar PMID:11704758; 17 more

Further genes annotated to more specific terms (3):
- ARHGEF6 (Rac/Cdc42 guanine nucleotide exchange factor 6)
- HUWE1 (HECT, UBA and WWE domain containing E3 ubiquitin protein ligase 1)
- SPG7 (SPG7 matrix AAA peptidase subunit, paraplegin)
